# PMC6792267-13059 2019 1818 MOESM5 ESM.xlsx-top mRNA DM Method Fdr10-Altered Expression Expression 0 4SD From Median For The Case Harboring The Breakpoint DMPK

Organism: Homo sapiens
Source: Enrichr library Rummagene kinases
Set type: gene sets mined from supplementary tables of open-access papers
Resource: https://rummagene.com/

Genes (907):
RBMS2, AP5B1, AMD1, DNAJC5G, USP22, ZNF7, LIPC, UPF3A, AGO2, OR4D1, OR52B4, SPDEF, PBK, DEFB118, KRT26, RNF133, CFHR1, TMEM207, RAPGEF3, DNAH1, CEACAM6, SPO11, CCL25, PPAN, OR6C2,
GABPB1, ATG9A, GLCE, OR6B1, BMP10, AURKAIP1, HDHD2, PSG9, TRAF4, MAS1, OR4F17, KCMF1, OXT, TP53, WNT3A, HSF2BP, MICAL1, CENPW, IGF2, OXTR, SCLY, DVL1, RNF126, MIA2, AFDN,
TRIT1, CYP11B1, CPM, SLC35F3, PUF60, UGT2B10, EFCAB3, KRT36, ZNF708, RRS1, SMC1B, ARMC8, ARID1B, CSH2, RIPOR1, DYDC2, JMJD8, AIFM3, SRARP, IKZF2, HOXC9, ATG14, BAP1, RPH3AL, LCN12,
PSG8, HHIPL2, PPP2R1B, CSDE1, TENT5C, PRH1, MRTFB, SLC52A2, OR4S2, UGT2B28, PKHD1, CD46, USP32, UGT2B4, OR4K5, TAAR9, VEGFA, SUPT20H, SPACA9, UCMA, OR14L1, LAMC1, RTP2, RAB3GAP1, DTNA,
TRIM43B, CLDN6, LTO1, KCNU1, AKIRIN1, CNGA3, PCDHGA8, SGSM1, WDR82, UBR3, NPRL3, SPOP, EBNA1BP2, RHBDD1, MED15, MYCBPAP, OR14A16, IFNA4, CENPN, ZNF784, RYR1, HOXD1, FBXL20, PGAP3, GALNTL5,
OR52A5, PPP1R16A, PLEKHB1, CTDSP2, IFNA14, MINDY3, SOWAHA, MLC1, PKD2L1, GLT8D1, SMCP, PPP1R12A, TMEM95, NUTM2D, YY1, DNAJB7, MAF1, OR4F4, EIF2S2, SOHLH1, KATNA1, TINCR, SPATA16, SERPINA12, PCNX3,
TRIM64, CPTP, ABCC4, F13B, CYP27B1, HECTD3, GABRR2, NRROS, OR10T2, NUTM2E, ESRRA, SNAP29, DPY19L4, NUTM2F, FAM178B, RFPL3, CYP1A2, FIP1L1, RFPL2, STX19, DYDC1, COX5B, NECAB3, IFRD1, KCNIP4,
ARFGAP1, TEX10, G6PC1, ATAD1, SEMA3G, MED28, RPF2, TRIM43, DHX32, E2F1, ESYT3, KATNAL2, PDCD1LG2, CMPK2, TCIM, SLC27A4, FASN, UPB1, UPK2, OR2A5, CSN1S1, CDK11A, LSM4, HAP1, ARID2,
ZNF250, PKIB, FNDC9, NXNL1, SMAD4, SLC52A1, RFX4, SYCP1, CRISP1, ENPEP, IFNA13, PPT1, SKIL, SLC4A1AP, CSTF1, PRDM9, KCNQ2, ZNF732, IDE, ZSCAN4, ASS1, CSRP2, FGF4, OR3A3, GLT6D1,
OR52L1, ORC3, IFNA21, RFPL1, GUSB, LY6H, POGLUT3, LRP1B, CHMP2A, FEM1A, LIPG, FKBP14, ZNF716, LMX1A, MCL1, TRIM77, SLC4A9, OR2J1, OR52L2P, TMPRSS3, TRIM51G, PRX, IFNL2, BET1L, IFNA7,
TSPAN31, NF1, VXN, NOCT, B4GALNT1, TSPO2, ARL5C, CRKL, CLCA1, ZFP90, OR5M1, CRIP2, CLRN1, TRIM49B, SLC5A11, CER1, RAC3, OPN5, EZR, PTGR2, OR1F2P, CFHR2, ADTRP, ZNF121, NAIF1,
WASHC5, BTBD9, MYT1L, CCNE1, CELA1, IFNA8, CD276, AGAP2, CADM2, ABO, CORO1B, CTAGE15, OR9G4, PRKCE, LRRC46, LBX2, CAPZA2, ZNF726, SLC35A5, OR9A4, PSG4, ETAA1, PI4KA, TBC1D22A, ALX1,
SHLD1, TARM1, ATL2, BTG3, CHD5, TIMP4, SOCS2, FBXL18, PTPN3, CEACAM1, RAB11FIP3, CNPY3, ERBB4, ABCG8, CDC34, TJAP1, UCN3, ASIC2, PLN, SLC39A8, TOMM40, CFAP74, RET, SLC17A6, OR4A5,
ACTL6B, EN1, ZYG11A, CCL28, GH2, PEX10, VWA1, SLC22A7, NOTO, OR6C74, OR6S1, CCDC63, FGF3, ZNF679, AAMDC, CCDC59, BFAR, ATP11A, EPG5, NEUROD4, MS4A5, LYZL4, IFT81, DRG2, CETN1,
PSMB6, OR5P2, LCE6A, CEACAM5, GPAA1, MAU2, ZNF718, BTG4, OR5AU1, HORMAD2, ATP5F1A, RSAD2, PITPNA, FOXC1, MRPL2, HAUS3, STMN1, TAAR5, TAAR6, PSG6, KRT12, KIRREL2, ASIC5, SRRT, OR51V1,
STRA8, IFNA2, SLC22A25, UBE2J2, SCYL1, POLR3B, PHF10, TMEM209, OR5M10, POC1A, TP63, TUBA4A, AKR1D1, GRB7, FBXO47, PTEN, DEFB123, NOX3, POU2AF2, TBC1D21, ZNF595, CIRBP, PLEKHA2, MTFMT, THAP2,
LZTR1, ERBB2, ZMYND10, SPAG5, OR6C76, FCER1A, CRYBA1, ACAA2, EDDM3A, FANCA, CLDN10, TRIM62, MRGPRX3, NDUFC2, NAXE, MMP20, PARM1, WNT7A, CLPTM1L, MIS12, NAB2, CLEC2L, FSCB, SLC35B1, CDK4,
HBE1, DNMT3L, LBR, MSANTD3-TMEFF1, MDM2, PIP5KL1, CCDC82, HOXD9, CTAGE9, CS, NME6, SUN5, SCP2D1, CSN2, OR7C2, PCID2, ENHO, DISP3, TMEM266, ZNF117, ZNF506, EMILIN3, RB1, OR7G3, TSC1,
OR2AK2, FAM217A, SLC35H1, CTAGE4, DIPK1B, NOL4L, SMAP1, PRSS16, KCNJ4, IFNA17, OR51Q1, METTL13, ARC, MAD2L1BP, RPL7L1, AKAP1, NKAIN1, PRSS33, ADM2, TAAR2, TAS2R7, TRIM49C, TMEFF1, ARL6IP5, APLP1,
IGF2BP3, CSHL1, CAMTA1, FBP2, IGFBP5, KIF26A, PNMT, CAPS2, MRPL21, PRB3, MEA1, VWA5B2, CHCHD4, RSBN1, RAD9B, TTC9C, FOXR1, RGS21, UGT2B11, ADAM30, PCIF1, ANAPC5, MMP27, SPINT4, MMAA,
CNBD2, KLC4, HSF1, OR10P1, NCCRP1, RAE1, RPL21, UBE2R2, IFNA6, BUD23, HSCB, NOP10, HEATR4, EXO5, KIF5A, FAAP24, CTAGE6, LPL, PRKAG3, TDRD12, MRGPRX2, TRIM49, HDGFL1, PHOX2A, RREB1,
AIP, G0S2, OR6C65, NYAP1, SLC38A9, C2, EDDM3B, AMBRA1, KASH5, KRT82, TRIM64B, WBP2NL, LANCL2, RBM5, CSMD1, MMD, CEACAM7, MTNR1B, MEAK7, ADAM2, ADAM7, ZBED4, GHSR, ZNF486, ETV4,
ZNF880, NEUROD2, USP6, DRD3, HIBADH, NSRP1, OR11G2, NDUFC2-KCTD14, DDX55, PHKG1, AKR1C2, TPSAB1, STAMBP, DBNL, OR1M1, NAP1L4, SLCO4C1, ZNF384, UCHL5, HDAC3, ZFYVE27, VSTM2B, SLC22A10, EIF3A, COASY,
PRB1, PMM1, EGFR, SENP1, CRX, OR2A14, PPARG, TPSB2, MRPS16, MYCL, TOPAZ1, CDHR4, PPP2R5D, CHCT1, FHL3, NAV3, PRSS55, SLC22A16, TACC3, LYAR, DNAAF19, TERB2, PSG7, OS9, ZAR1L,
TMEM196, OSGIN2, SPG21, OR2Y1, OR7D4, LYG2, C1QTNF12, USP38, TPH2, SEC11A, OR2A2, OR4D6, NUTM2G, GPC5, SLC26A2, MIP, CTAGE8, NUTM2A, IFNL1, DXO, NCEH1, CTAGE1, HDAC11, CNN1, MIEN1,
LRRC10, RPL6, OR4F5, POC1B, ZNF722, ARHGAP35, FGF19, NUTM2B, EGLN1, ZNF354C, CREB3L1, TRIM51, PRLH, RGS9BP, OR52E6, ZFAND3, STK11, SMAD2, PRSS58, LRRC74A, OR2J2, RFPL4AL1, RRP36, KIF21A, UGT2A3,
PPAN-P2RY11, CA14, TLCD1, CEP41, OR2F1, TSGA13, USP50, TMED2, ATP6V0A2, MMP19, HIPK4, TAFA4, KEAP1, RBM17, RANBP1, SLC17A2, SLC29A1, ELOVL3, THAP7, PSG3, OR3A1, LRRC26, GPR37L1, CDK11B, IFNL3,
OR1E3, BUB1B, INHBC, OR7A2P, UGT2B15, UBXN4, BTBD18, OR6C1, FAM120B, RNF135, COP1, COL14A1, SHARPIN, ME2, STK39, MSANTD4, MAPK8, DNAAF3, ANGPTL4, SEMA4C, COMMD5, OR4K1, CCER1, TEX29, CASR,
CDC25B, OR51B4, NCOA7, HJURP, SEC61G, IL22, SUMF1, HMGCS2, AKR1C3, CIC, C1QL2, RPF1, PLCXD3, MBD3L1, VWC2, PRB2, QRICH1, STIM2, OR6C3, PADI4, IFNA5, BCL2, PRDM7, FST, PIK3CA,
AKR1C4, F11, ZNF728, TTLL5, GBA1, ANGPTL6, SAMD7, OR1F1, GALNS, HNF4A, DMRTC2, OR2F2, KLHL35, OR52D1, AFM, OR4Q3, CUL4A, MED8, SLC22A9, LIN9, WNT1, KLHL10, AKR1C1, DYNLRB2, TAS2R16,
GSX2, ARL16, UBE2U, FEN1, EID1, IFNA16, TICRR, RALBP1, PRB4, GPD1L, RBFA, FBXO27, TECRL, ZFTRAF1, EEF1AKMT3, SCGB2A2, DOLK, CDCA5, PSMA1, ISL2, OR5D18, CEBPB, SCUBE2, OR5AR1, METTL25,
TMEM202, ZNF490, CYP11B2, APBB2, DDX49, IFNA1, TRAIP, IZUMO2, OR4D2, GH1, BICRAL, TAF5, SEPTIN3, SPINT1, RDH8, PUSL1, DVL1P1, OR10J1, EFCAB12, ASCC2, CD274, CKS1B, ASB15, OPLAH, EME1,
PFDN1, CSH1, DEUP1, EPHB2, ABCG5, FDPS, TSTD2, HRH3, SLC25A34, RNF182, GADL1, IFNA10, OR1E1, RFPL4A, NISCH, SELENOI, TRIM49D1, ANXA11, INTS11, KHDC3L, NHSL3, ENO1, ZNF90, CDKN2B, OR2J3,
OR4K2, KLHL22, REG4, TRMT11, KLHL9, CRPPA, MYCLP1, SCGB2A1, GINS2, OR4A8, ICAM2, TUBG2, OR6K2, SLC50A1, ACSF2, DHX40, TAF1A, EVX1, APCS, JMJD4, MRPL28, OR2AT4, CHD7, CTNNA1, CALR,
MRPL20, OR6C6, SH2D1B, TERT, OR52E8, ORMDL3, EFNA5, SLC17A7, CYC1, ACCSL, SPDYE4, PODN, OR5V1, RPL8, KDM2B, PDE4DIP, ANGPTL8, VGLL4, TRIM64C, ERG, KERA, GAS2, UBAP1, TRIM49D2, PIGV,
ZBTB42, ZNF735, FBXO17, CDKN2A, OR2A12, NUDCD3, DDOST, TAS1R3, CCDC66, BST1, OR56A5, GFRAL, CALR3, RIC8A, PPP2R5B, PRH2, IRF2, POLR2F, UGT2B17, TAAR8, FGFR3, TRIM2, ASB18, CEACAM16, ADD1,
CPA4, UGT2B7, GAL3ST3, OR7C1, PSG1, RRH, RBFOX1

Study: PMC6792267
